Central Nervous System Inborn Metabolic Diseases
Homo sapiens, DisGeNET, curated associations

UMLS: C0752110
Class: Disease or Syndrome

Associated genes (4):
- FOLR1 (folate receptor alpha): score 0.30; CTD; 1 papers
- GLUL (glutamate-ammonia ligase): score 0.30; CTD; 1 papers
- SCO2 (synthesis of cytochrome C oxidase 2): score 0.30; CTD; 1 papers
- NDUFAF2 (NADH:ubiquinone oxidoreductase complex assembly factor 2): score 0.30; CTD; 1 papers
